Organism: Homo sapiens
Source: GenCC gene-disease validity submissions

Genes (1):
- UQCRFS1 (ubiquinol-cytochrome c reductase, Rieske iron-sulfur polypeptide 1): limited (autosomal recessive, Ambry Genetics); limited (autosomal recessive, Labcorp Genetics (formerly Invitae)) PMID:31883641; strong (autosomal recessive, PanelApp Australia) PMID:31883641; strong (autosomal recessive, G2P) PMID:31883641

Disease: mitochondrial complex III deficiency, nuclear type 10
Identifier: MONDO:0032909
